host cell surface binding
Candidozyma auris, Gene Ontology annotations

Binding to the surface of a host cell.

Identifier: GO:0046812
Parent terms: is a binding
Aspect: molecular function
Evidence codes: IMP mutant phenotype

Genes annotated directly (1):
- SCF1: enables, IMP PMID:37769084
